Organism: Homo sapiens
Source: Enrichr library Rummagene transcription factors
Set type: gene sets mined from supplementary tables of open-access papers
Resource: https://rummagene.com/

Genes (168):
EXOSC3, NUP107, SNRPD3, SDHAF3, RPS3A, MED22, MRPS31, RPL7, RPL18, APEX1, KAT2A, RPL3, MRPL13, RPS15, RPL29, MYBL2, RRP15, RUVBL1, BORCS8, POU3F2, RPL5, RPL31, MCAT, KNSTRN, RPS15A,
EXOSC2, ABRAXAS1, KIF22, FANCA, RPL7A, NIF3L1, RFC4, NKIRAS2, RPS2, DDX11, ALG10B, ITGB3BP, S100PBP, WDR62, CCT7, MTBP, RPL7L1, PRIM2, TSLIG3B, PXK, U2AF2, CHAF1A, RPL17, TCP1, NOL12,
SNRPB, MCM6, EXO1, RNF220, RPL26, LAS1L, MCM2, RPL10A, SREK1IP1, FBL, CAPNS1, RPL36, RPL32, CCNE2, SF3B3, TYMS, CHAF1B, RPL37, RTTN, HMGA2, TOR1AIP1, SMG8, RPL27, TDP1, NUF2,
CYREN, NDUFS3, BAG5, PCLAF, COPS7B, SMAD5, RBL1, USP1, KRR1, RFC2, CCT4, TEDC1, MCM4, FOXM1, UNG, DRAP1, ZNF574, FZD1, HSF2, ALG10, MRPL39, RACK1, PCNA, PPIP5K2, EZH2,
RPL6, GLO1, RPS3, POLD3, AHSA1, CFAP298, MCM3, NSD2, MAD2L2, DDX12P, POLR1E, RHNO1, MPHOSPH10, RPL8, RPL37A, TIMM9, RPL38, PHB2, RPL26L1, OSGEPL1, XRCC3, RPL35A, FRA10AC1, IMPA1, SEC13,
FBXO5, WRAP53, RPL13, RFC1, AZIN1, EIF3D, EID2, WRNIP1, CDCA4, RNPS1, CSNK1E, AURKAIP1, RPL24, RPL12, RPL11, RPS6, PPIL1, RPS4X, RNF6, LRFN1, FEN1, CUL4A, LRRC8A, TPTEP2-CSNK1E, RPL9,
RPL15, DDX11L8, RPL37AP8, H2AZ1, RPS7, TMEM245, RPS8, CLSPN, SRRT, RPS10, BANF1, RPS14, TRMU, TUBGCP3, YEATS2, ERI1, CENPP, MCM7

Gene set: PMC5651844-41467 2017 1173 MOESM10 ESM.xlsx-ZZZ3 Occupied genes-Unnamed 5 ZZZ3
Study: PMC5651844
